# Baller-Gerold syndrome

Organism: Homo sapiens
Source: Enrichr library Rare Diseases AutoRIF Gene Lists
Set type: genes associated with a disease
Resource: https://amp.pharm.mssm.edu/geneshot/

Genes (10):
AURKB, BLM, COL2A1, DDX11, POLE, RECQL4, SALL1, TWIST1, WRN, XK
